# mitochondrial electron transport, cytochrome c to oxygen

Organism: Candida albicans SC5314
Source: Gene Ontology annotations
Aspect: biological process
Evidence codes: IBA biological aspect of ancestor; IEA electronic annotation; ISS sequence or structural similarity

The transfer of electrons from cytochrome c to oxygen that occurs during oxidative phosphorylation, mediated by the multisubunit enzyme known as complex IV.

Genes annotated directly (9):
- CAALFM_C108610CA (uncharacterized protein): acts upstream of or within, IEA
- CAALFM_C301540WA (uncharacterized protein): acts upstream of or within, IEA
- CAALFM_C604250WA (cytochrome c oxidase subunit VIb): acts upstream of or within, IEA
- CAALFM_C703880CA (uncharacterized protein): acts upstream of or within, IEA | involved in, IBA
- COX1: acts upstream of or within, ISS PMID:15449175; IEA
- COX13 (cytochrome c oxidase subunit VIa): acts upstream of or within, IEA | involved in, IBA
- COX2 (cytochrome oxidase subunit 2): acts upstream of or within, ISS PMID:15449175; IEA
- COX3a (cytochrome oxidase subunit 3): acts upstream of or within, ISS PMID:15449175; IEA | involved in, IBA
- COX3b (cytochrome oxidase subunit 3): acts upstream of or within, ISS PMID:15449175; IEA

Genes annotated directly: involved in, IBA (6):
COX4, COX5, COX6, COX8, COX9, CYC1

Identifier: GO:0006123
Parent terms: is a aerobic electron transport chain; part of mitochondrial ATP synthesis coupled electron transport
